Set: Overnutrition
Species: Homo sapiens
Database: Enrichr library DisGeNET
Set type: genes associated with a disease
Resource: https://www.disgenet.org

Genes (19):
- FASN (fatty acid synthase)
- DEPP1 (DEPP autophagy regulator 1)
- IGF1 (insulin like growth factor 1)
- LPL (lipoprotein lipase)
- GIP (gastric inhibitory polypeptide)
- FGF1 (fibroblast growth factor 1)
- FTO (FTO alpha-ketoglutarate dependent dioxygenase)
- GHR (growth hormone receptor)
- TRH (thyrotropin releasing hormone)
- PCK1 (phosphoenolpyruvate carboxykinase 1)
- BLVRB (biliverdin reductase B)
- SIRT1 (sirtuin 1)
- DGAT2 (diacylglycerol O-acyltransferase 2)
- SREBF1 (sterol regulatory element binding transcription factor 1)
- NOS3 (nitric oxide synthase 3)
- GH1 (growth hormone 1)
- FOXO1 (forkhead box O1)
- BCL10 (BCL10 immune signaling adaptor)
- PPARGC1A (PPARG coactivator 1 alpha)
